Organism: Drosophila melanogaster
Source: Alliance of Genome Resources disease annotations
Evidence codes: IEA electronic annotation

Associated genes (1):
- bves (bves): implicated via orthology, IEA based on POPDC3 (Hsa)

Disease: autosomal recessive limb-girdle muscular dystrophy type 26
An autosomal recessive limb-girdle muscular dystrophy characterized by adult-onset weakness that primarily affects the proximal muscles of the lower limbs that has material basis in homozygous mutation in the POPDC3 gene on chromosome 6q21.
Identifier: DOID:0061131
Synonyms: autosomal recessive limb-girdle muscular dystrophy-26; LGMDR26
Parent terms: is a autosomal recessive limb-girdle muscular dystrophy
